Organism: Homo sapiens
Source: Probes & Drugs

Targets (6):
- SMN1 (survival of motor neuron 1, telomeric): biochemical pActivity 7.4
- RORC (RAR related orphan receptor C): biochemical pActivity 4.72
- HTT (huntingtin): biochemical pActivity 4.45
- PKM (pyruvate kinase M1/2): biochemical pActivity 5.5
- LMNA (lamin A/C): biochemical pActivity 4.45
- MAPT (microtubule associated protein tau): biochemical pActivity 4.75

Compound: PD231490
